Organism: Mus musculus
Source: miEAA, miRTarBase mature

microRNAs (1):
mmu-miR-124-3p

microRNA set: Dgcr14
